autosomal recessive intellectual developmental disorder 3
Drosophila melanogaster, Alliance of Genome Resources disease annotations

An autosomal recessive intellectual developmental disorder that has material basis in homozygous mutation in the CC2D1A gene on chromosome 19p13.

Identifier: DOID:0081179
Synonyms: CC2D1A-RELATED CONDITION; CC2D1A-RELATED DISORDERS; INTELLECTUAL DISABILITY, AUTOSOMAL RECESSIVE 3; mental retardation, autosomal recessive 3; MRT3
Parent terms: is a autosomal recessive intellectual developmental disorder
Evidence codes: IEA electronic annotation

Associated genes (1):
- l(2)gd1 (lethal (2) giant discs 1): implicated via orthology, IEA based on CC2D1A (Hsa)
